Relations of Homo sapiens ACOT6 in curated interaction databases, through Pathway Commons

ACOT6 interacts with ATP6V1G2 (IntAct/BioGRID) [PMID 28514442, 33961781]; CRIP2 (IntAct/BioGRID) [PMID 28514442]; DDX19B (BioGRID) [PMID 33961781]; HARS2 (BioGRID) [PMID 33961781]; KITLG (BioGRID) [PMID 33961781]; SPTB (BioGRID) [PMID 33961781].